Calcium-activated potassium channel KCa3.1 (KCNN4)
Therapeutic Target Database, clinical trial target

Gene: KCNN4
Synonyms: SKCa4; SKCa 4; SK4; Putative Gardos channel; KCa4; KCa3.1; Intermediate conductance calcium-activated potassium channel protein 4; IKCa1; IK1
Class: Voltage-gated ion channel
Function: Activation is followed by membrane hyperpolarization which promotes calcium influx. Required for maximal calcium influx and proliferation during the reactivation of naive T-cells. Plays a role in the late stages of EGF-induced macropinocytosis. Forms a voltage-independent potassium channel that is activated by intracellular calcium.

Drugs by highest clinical status
Phase 2: ASP0819; ICA-17043 (modulator)
Investigative: SKA-121 (activator); PMID15603962Crac-16 (blocker (channel blocker)); SKA-31 (activator); 1-((2-chlorophenyl)diphenylmethyl)-1H-pyrazole (blocker (channel blocker)); DC-EBIO (activator); EBIO (activator)
